ZNF174 (zinc finger protein 174)
Homo sapiens, ChEA3 tissue library, breast

Content: genes co-expressed with the factor in samples of this tissue

Co-expressed genes (300):
ZSCAN32, UBFD1, JPT2, ATIC, ALKBH1, INTS14, MRPL9, CNOT11, LYSET, KANSL2, NIF3L1, GMPR2, SMARCD2, MRPS34, PRMT6, BOD1, TACO1, ORC5, FTSJ3, PSMD4, THOC7, UNG, SEPHS2, SMG8, RRN3,
SRSF9, APH1A, GLE1, MOAP1, DOLPP1, DPM1, MAIP1, SETD3, NELFCD, RPE, NDUFB10, AP1S1, KIF22, BOLA1, ZNF287, SPR, CERS2, POLE3, PIERCE1, UQCC4, DCLRE1B, C9orf43, DCTPP1, LSM14B, PSMB4,
TIGD3, MRPL28, PSMB5, FAM120AOS, ENOPH1, BEND3P1, HMGN1, CDK4, HSD17B10, EARS2, FLYWCH2, OXSM, GOLGA5, PSMD6, MKS1, KLHL12, ZNF572, IL17D, TMEM183A, KRT18, AIFM1, CBX1, TAF7, MCRS1, RPL7A,
PPP1CA, CEP15, HOXC13, DPP3, ATP5MC2, PRELID3B, UFSP1, NDUFB11, ERH, NHP2, AAGAB, GSKIP, PEX7, BCAS2, ZBTB9, NRAS, RPL30, GNPNAT1, TRIM37, ZNF410, RTF2, SLC35A1, HEATR6, GSPT1, CDC23,
FKBPL, MSL3B, RMI2, PRMT5, LEO1, ZFP1, AHSA1, RNF139, MRPL10, ZNF48, SKIC8, ISOC1, CCT3, ZBTB26, VIPAS39, KARS1, PSPC1, RAD23B, FBP1, HAUS4, KAT14, NDUFAB1, TMED10, USP10, BTF3L4P2,
PSMC5, HARS2, PHOSPHO2, COX8A, TAF11, SLC25A38, MRPL19, TYW2, COIL, DDX23, TADA1, RAD54B, NME2, ATP5F1C, SRSF1, COA4, SDHAF1, HNRNPH2, MRM2, TMEM177, PDCL3, FUBP3, DHX9, EIF4B, NOL11,
ARPC1A, TSG101, ZNF887P, RIDA, CCDC121, PPP4C, RINT1, WDR5, STIP1, COMMD10, VAPB, DARS2, CENPN, POLR3C, LRRC73, ENSA, PAIP1, ATPSCKMT, METTL18, SLC25A15, PSMC2, CPNE3, BTF3, CNBP, DYNLL2,
TSFM, NHLRC1, TRIAP1, TARBP2, AMZ2, C17orf58, PPM1D, BUD31, NUDT12, TBK1, FAF2, COX4I1, SNX4, C3orf38, EIF2S1, PCCB, CCT7, SLC25A5, DNAAF2, SURF1, RAN, TOP2B, ZBTB6, AP1G1, GON7,
ISY1-RAB43, RMND1, LMAN2, CH507-9B2.3, STX6, PSMA4, BCAS3, USP32, DHX40, SAE1, PSMD10, HNRNPA1P16, GOLT1A, CDK5, UBR7, TIMELESS, DOLK, SKA2, MAGEF1, FAM185A, TWF1, RP11-73M18.2, DCTN5, RACGAP1, ATXN7L3B,
RPS6KB1, RPS17, LMNB1, NBN, HSPA9, MREG, COX6A1, GPR27, IFT70B, FASTKD3, TDG, AAMP, ATMIN, MAZ, SLC9A2, ERI2, POP7, TASP1, ATP23, KRT8, RP11-27I1.4, YTHDF1, DCAF7, HNRNPAB, AHCY,
GYG1, RGS9BP, CCDC47, IPO4, MMADHC, HENMT1, ECHS1, ATF1, VTI1B, CDK2, RIOX1, UCK1, GPHRB, CPSF3, PPM1H, ANKRD18EP, CSDE1, TCFL5, ZDHHC20, EDC3, EIPR1, APPBP2, FMC1-LUC7L2, LTAP1, GCSHP5,
TLK2, CSTF1, B3GALNT1, VPS25, RFC3, OTUD6B, STARD7, SLC25A14, PCDHA7, CHCHD3, CSTF2, DSCAM, MRPS2, NSF, MRPS18A, BZW2, SEC23B, SIKE1, PSMD12, GTF2E1, TBC1D30, UBE2Z, EXD2, XRCC5, TDH
